# NRF1 (nuclear respiratory factor 1) (part 3 of 6)

Organism: Homo sapiens
Source: UniBind robust binding sites
Method: ChIP-seq peaks with a well-placed motif match, within 1000 bases of a transcription start site; from most of the collection's experiments

Genes with a site, most supported first, continued:
SNX14, SYNCRIP, ENSG00000271793, SNHG5, ENSG00000213204, CFAP206, SLC35A1, AKIRIN2, RNGTT, ENSG00000280277, ENSG00000289931, PNRC1, PNRC1-DT, LYRM2, MANEA, MANEA-DT, UFL1, ENSG00000233797, NDUFAF4, KLHL32, MMS22L, MIR2113HG, FBXL4, FAXC, COQ3,
PNISR, ENSG00000228506, ASCC3, ENSG00000260000, HACE1, ENSG00000271099, PREP, ENSG00000286084, ATG5, MTRES1, OSTM1, ENSG00000287044, ARMC2, SESN1, CEP57L1, ZBTB24, ZBTB24-DT, CDK19, AMD1, SLC16A10, SLC60A2, SLC60A2-DT, REV3L, TRAF3IP2-AS1, TUBE1,
FAM229B, HDAC2, ENSG00000228624, NT5DC1, LOC124901385, RWDD1, ENSG00000289304, KPNA5, GOPC, CEP85L, MCM9, AL137009.1, FAM184A, MAN1A1, AL078600.1, TBC1D32, HSF2, SERINC1, PKIB, ENSG00000279114, SMPDL3A, RNF217, NCOA7, HINT3, TRMT11,
RNF146, L3MBTL3, EPB41L2, STX7, RPS12, SNORD101, SGK1, HBS1L, LOC124901405, MYB, AHI1, AHI1-DT, BCLAF1, LOC124901408, IFNGR1, VTA1, NMBR, AIG1, PEX3, ADAT2, PLAGL1, UTRN, EPM2A, AL023806.1, FBXO30,
EPM2A-DT, SHPRH, RAB32, AL138916.1, STXBP5, STXBP5-AS1, GINM1, KATNA1, LATS1, LOC645967, PCMT1, LRP11, RAET1E-AS1, RAET1G, ULBP1, DCPH1, RMND1, FBXO5, AL080276.2, MTRF1L, TFB1M, ARID1B, AL117344.2, ZDHHC14, SYNJ2,
SERAC1, GTF2H5, DYNLT1, RSPH3, TAGAP-AS1, SOD2, ACAT2, SOD2-OT1, MRPL18, TCP1, PACRG, PRKN, QKI, ENSG00000270419, SFT2D1, LOC100289495, RPS6KA2, RNASET2, ENSG00000249141, CEP43, Z94721.1, ENSG00000272980, Z94721.3, LINC01558, ENSG00000226445,
PHF10, PSMB1, PDCD2, PRKAR1B, DNAAF5, SUN1, GET4, AC073957.1, ZFAND2A, ZFAND2A-DT, INTS1, MAD1L1, NUDT1, MRM2, ENSG00000286192, SNX8, EIF3B, CHST12, LFNG, IQCE, AC072054.1, RNF216P1, RBAK, RBAK-RBAKDN, WIPI2,
TNRC18, ENSG00000290091, ENSG00000273084, FBXL18, ACTB, RNF216, AIMP2, PMS2, EIF2AK1, AC004895.1, USP42, CYTH3, FAM220A, SMIM10L3, RAC1, DAGLB, KDELR2, ZNF12, ENSG00000290835, ICA1, ENSG00000229970, ENSG00000244239, COXFA4, AC007029.1, PHF14,
TMEM106B, CRPPA, SNX13, ENSG00000279048, SP4, ENSG00000290069, TOMM7, ENSG00000286703, KLHL7, ENSG00000230658, CCDC126, PALS2, GSDME, OSBPL3, CYCS, HNRNPA2B1, CBX3, SNX10, SKAP2, HIBADH, PLEKHA8, MTURN, ZNRF2, GARS1, ENSG00000196295,
LSM5, KBTBD2, FKBP9, BBS9, ENSG00000228015, DPY19L1, SEPTIN7, SEPTIN7-DT, MATCAP2, ANLN, YAE1-DT, YAE1, ENSG00000290065, C7orf25, PSMA2, MRPL32, ENSG00000256646, STK17A, COA1, UBE2D4, DDX56, TMED4, AC004938.2, OGDH, PPIA,
CCM2, NACAD, UPP1, FIGNL1, ENSG00000290114, SEC61G, SEC61G-DT, ENSG00000280890, VOPP1, ZNF713, ENSG00000249773, SUMF2, CHCHD2, CCT6P1, LINC03006, CCT6A2P, LINC00174, LINC03011, KCTD7, ENSG00000284461, LOC100996437, ENSG00000289015, ENSG00000289177, GTF2IRD1P1, TMEM248,
ENSG00000291153, PMS2P4, POM121, AC211476.2, FZD9, BAZ1B, BCL7B, BUD23, DNAJC30, STX1A, ELN-AS1, EIF4H, CLIP2, ENSG00000287815, GTF2IRD1, GTF2I, ENSG00000242073, POM121C, PMS2P3, HIP1, HSPB1, YWHAG, PHTF2, TMEM60, SEMA3C,
PCLO, CROT, TP53TG1, ENSG00000273623, ENSG00000276185, ADAM22, ENSG00000105793, ENSG00000280440, AKAP9, CYP51A1, CYP51A1-AS1, ANKIB1, KRIT1, ENSG00000285953, ENSG00000289027, PEX1, RBM48, FAM133B, CDK6, PON3, ENSG00000290101, SLC25A13, SDHAF3, TRRAP, SMURF1,
ARPC1A, ENSG00000284292, LOC105375421, ARPC1B, ATP5MF, ATP5MF-PTCD1, ZNF789, TRIM4, COPS6, MCM7, AP4M1, TAF6, CNPY4, LAMTOR4, ENSG00000288976, CASTOR3P, ZCWPW1, MEPCE, AGFG2, POP7, SLC12A9, SLC12A9-AS1, SRRT, UFSP1, AP1S1,
VGF, PLOD3, ZNHIT1, FIS1, SH2B2, PRKRIP1, ALKBH4, LRWD1, MIR5090, DNAJC2, PSMC2, ORC5, ENSG00000228393, KMT2E, ENSG00000239569, SRPK2, PUS7, SYPL1, NAMPT, NAMPT-AS1, PRKAR2B, HBP1, CBLL1, CBLL1-AS1, DLD,
LAMB1, PNPLA8, DNAJB9, THAP5, IMMP2L, SAMTOR, CAPZA2, LSM8, TSPAN12, ING3, CADPS2, NDUFA5, WASL, WASL-DT, POT1, ENSG00000224897, ZNF800, SND1, ENSG00000240790, RBM28, RNU7-27P, HILPDA, HILPDA-AS1, ENSG00000273184, CCDC136,
ATP6V1F, FLNC-AS1, AHCYL2, SMKR1, NRF1, AC078846.1, TMEM209, SSMEM1, CEP41, PODXL, EXOC4, ENSG00000273297, AGBL3, CNOT4, STMP1, MTPN, ZC3HAV1, UBN2, LUC7L2, FMC1, FMC1-LUC7L2, AC083880.1, TBXAS1, HIPK2, PARP12,
KDM7A, KDM7A-DT, SLC37A3, MKRN1, ADCK2, NDUFB2, NDUFB2-AS1, MRPS33, GSTK1, CASP2, ENSG00000231840, CUL1, EZH2, PDIA4, ZNF767P, ATP6V0E2, ATP6V0E2-AS1, ACTR3C, LRRC61, ENSG00000188707, REPIN1, ZNF775, LOC728743, ABCB8, CDK5,
SLC4A2, FASTK, ABCF2, ABCF2-H2BK1, SMARCD3, AC005486.1, GALNT11, Metazoa_SRP, XRCC2, PAXIP1, PAXIP1-DT, LMBR1, NOM1, UBE3C, DNAJB6, NCAPG2, ESYT2, DYNC2I1, TDRP, MCPH1, MCPH1-DT, AGPAT5, ENSG00000249898, CLDN23, MFHAS1,
ERI1, MSRA, ENSG00000260093, AC034111.2, FAM167A, NEIL2, C8orf48, PCM1, INTS10, ATP6V1B2, XPO7, NUDT18, REEP4, LGI3, SLC39A14, PPP3CC, CCAR2, TNFRSF10B, TNFRSF10B-AS1, CHMP7, KCTD9, CDCA2, PPP2R2A, BNIP3L, SDAD1P1,
DPYSL2, CLU, FZD3, EXTL3, EXTL3-AS1, SARAF, AC044849.1, DCTN6, DCTN6-DT, GTF2E2, GSR, WRN, PURG, MAK16, RNF122, ERLIN2, BAG4, LSM1, DDHD2, AC084024.4, FGFR1, GOLGA7, GPAT4, ENSG00000253133, VDAC3,
RNF170, HOOK3, MIR4469, FNTA, POMK, ENSG00000253884, ENSG00000255166, SPIDR, CEBPD, MCM4, PRKDC, UBE2V2, PCMTD1, ENSG00000228801, RB1CC1, ENSG00000288818, RGS20, TCEA1, LYPLA1, MRPL15, RPS20, SNORD54, ENSG00000253603, UBXN2B, SDCBP,
CHD7, GGH, YTHDF3, ENSG00000270673, CYP7B1, AC104232.3, MTFR1, PDE7A, ENSG00000272192, AC084082.1, MYBL1, VCPIP1, C8orf44-SGK3, CSPP1, COPS5, SLCO5A1, SLCO5A1-AS1, TRAM1, LACTB2-AS1, LACTB2, XKR9, ENSG00000285579, RDH10, RPL7, STAU2,
UBE2W, ENSG00000258677, ENSG00000286113, TMEM70, GDAP1, AC103952.1, ZFHX4, MRPS28, PAG1, ZFAND1, WWP1, WWP1-AS1, RMDN1, CPNE3, RIPK2, PARAIL, OSGIN2, DECR1, TMEM64, LOC124906712, OTUD6B, OTUD6B-AS1, RBM12B, RBM12B-DT, RBM12B-AS1,
RAD54B, DPY19L4, NDUFAF6, CCNE2, PLEKHF2, CFAP418, CFAP418-AS1, UQCRB, UQCRB-AS1, MTERF3, PTDSS1, SDC2, CPQ, POP1, RIDA, KCNS2, COX6C, AC105328.1, RNF19A, PABPC1, ZNF706, RRM2B, ENSG00000246263, AZIN1, ENSG00000253320,
ENSG00000289653, ATP6V1C1, AP003550.1, EIF3E, EMC2, NUDCD1, ENY2, EBAG9, EBAG9UORF, SYBU, ENSG00000248050, EIF3H, UTP23, RAD21, RAD21-AS1, MIR3610, SAMD12, ENSG00000281641, AC068228.3, ATAD2, KLHL38, TMEM65, TYW2, RNF139, RNF139-DT,
NDUFB9, TATDN1, SQLE, SQLE-DT, NSMCE2, WASHC5, MYC, CYRIB, ENSG00000253720, LOC124902026, PHF20L1, ST3GAL1, ENSG00000261220, ENSG00000289050, ZFAT, AC083843.2, ENSG00000289405, TRAPPC9, CHRAC1, PTK2, DENND3, DENND3-AS1, TSNARE1, AC134682.1, THEM6,
LNCOC1, AC108002.1, GLI4, TOP1MT, RHPN1, RHPN1-AS1, PUF60, ENSG00000287222, PLEC, GRINA, EXOSC4, AC109322.1, ENSG00000290230, GPAA1, HGH1, MROH1, HSF1, BOP1, DGAT1, ADCK5, CPSF1, AC233992.3, VPS28, TONSL, KIFC2,
TMEM276-ZFTRAF1, TMEM276, SLC33A2, RECQL4, LRRC14, C8orf82, RPL8, MIR6850, ZNF7, ZNF250, ZNF252P-AS1, ZNF252P, C8orf33, KANK1, LOC124902108, DMRT2, SMARCA2, PUM3, ENSG00000289552, AK3, AL353151.2, JAK2, CD274, RIC1, INCR1,
ERMP1, BRD10, MIR4665, KDM4C, DMAC1, NFIB, PSIP1, CCDC171, HAUS6, DENND4C, FOCAD, FOCAD-AS1, CAAP1, TZMP1, DNAJA1, APTX, CHMP5, BAG1, NFX1, UBE2R2, DCAF12, DNAI1, FAM219A, RPP25L, DNAJB5,
DNAJB5-DT, VCP, UNC13B, RUSC2, ENSG00000288586, LOC101926948, CCDC107, RMRP, ARHGEF39, AL133410.2, SPAG8, GLIPR2, CLTA, AL512604.3, EBLN3P, ZCCHC7, LOC105376034, GRHPR, ZBTB5, POLR1E, SLC25A51, ENSG00000255872, ALDH1B1, PABIR1, FXN,
ENSG00000285130, SMC5, ENSG00000268364, ABHD17B, C9orf85, C9orf40, ENSG00000203321, CARNMT1, NMRK1, OSTF1, GCNT1, VPS13A, VPS13A-AS1, UBQLN1, UBQLN1-AS1, KIF27, HNRNPK, RMI1, AGTPBP1, NAA35, CTSL, SPIN1, LOC124902204, CKS2, SECISBP2,
GADD45G, ENSG00000285907, AUH, NFIL3, SPTLC1, CENPP, NOL8, ANKRD19P, LOC101929748, ENSG00000288271, ZNF484, ENSG00000289031, MIRLET7A1HG, AOPEP, AL157936.1, SLC35D2, ZNF367, HABP4, ZNF510, ZNF782, CTSV, TDRD7, AL512590.3, TSTD2, NCBP1,
XPA, TRMO, AL499604.1, NANS, SEC61B, ALG2, NR4A3, STX17, ENSG00000255145, PGAP4, RNF20, NIPSNAP3A, CT70, SLC44A1, FSD1L, TMEM38B, RAD23B, ELP1, ABITRAM, TMEM245, TXN, ZNF483, DNAJC25, DNAJC25-GNG10, LRRC37A5P,
UGCG, HSDL2, KIAA1958, ENSG00000230185, ZNF883, ENSG00000291094, SLC31A2, HDHD3, ALAD, ATP6V1G1, TRIM32, ASTN2, PHF19, C5, CNTRL, RAB14, TTLL11, NDUFA8, MORN5, LHX6, RBM18, MRRF, RABGAP1, ENSG00000286718, LHX2,
MIR181A2HG, WDR38, ARPC5L, ENSG00000289285, GOLGA1, PPP6C, RABEPK, GAPVD1, MAPKAP1, ZBTB43, RALGPS1, ZNF79, STXBP1, FPGS, ST6GALNAC4, EEIG1, SLC25A25, PTGES2, PTGES2-DT, CIZ1, DNM1, GOLGA2, SWI5, GLE1, SET,
ZDHHC12, ENSG00000223478, ENDOG, KYAT1, LRRC8A, MIGA2, DOLPP1, AL592211.2, CRAT, PTPA, IER5L, NTMT1, C9orf78, USP20, FNBP1, EXOSC2, NUP214, ENSG00000289000, POMT1, UCK1, GTF3C4, DDX31, RALGDS, SURF6, SURF4,
STKLD1, REXO4, CACFD1, VAV2, BRD3, WDR5, ENSG00000273249, RNU6ATAC, MRPS2, PIERCE1, CAMSAP1, ENSG00000238058, NACC2, TMEM250, SEC16A, C9orf163, NOTCH1, NALT1, MIR4674, EGFL7, TMEM141, ENSG00000272896, ENSG00000273066, ENSG00000272679, RABL6,
CCDC183-AS1, PHPT1, TRAF2, MIR4479, FBXW5, C8G, ENSG00000148362, NPDC1, ENTPD2, MAN1B1, MAN1B1-DT, SSNA1, ANAPC2, TPRN, TUBB4B, NELFB, DPH7, ZMYND19, ARRDC1, ENSG00000283411, EHMT1, ARRDC1-AS1, STS, PUDP, MIR4767,
PNPLA4, TBL1X, MSL3, ENSG00000282840, TMSB4X, TCEANC, OFD1, TRAPPC2, GEMIN8, PIGA, CLTRN, ENSG00000285602, CA5BP1, ZRSR2, SYAP1, TXLNG, RBBP7, SCML1, SCML2, CDKL5, PDHA1, BCLAF3, EIF1AX, PRDX4, SAT1,
SAT1-DT, LOC127933115, CXorf58, APOO, POLA1, GK, TAB3, DYNLT3, TSPAN7, BCOR, CXorf38, DDX3X, CASK, MAOA, FUNDC1, KRABD4, ZNF674-AS1, ZNF674, RP2, NDUFB11, RBM10, UBA1, CDK16, USP11, ZNF41,
ENSG00000196741, ARAF, ENSG00000289890, SYN1, UXT, UXT-AS1, ZNF81, ZNF182, SPACA5, FTSJ1, EBP, ENSG00000286268, TBC1D25, RBM3, AC115618.1, WDR13, WAS, SUV39H1, AC231533.1, PIM2, OTUD5, ENSG00000288908, GRIPAP1, TFE3, CCDC120,
WDR45, MAGIX, SYP, CLCN5, KANTR, AL591212.1, KDM5C, SMC1A, RIBC1, FAM120C, TSR2, GNL3L, MAGED2, APEX2, VCF2, USP51, ENSG00000288739, SPIN4, ARHGEF9, LOC128031833, AMER1, AL356317.2, ZC4H2, ZC3H12B, OPHN1,
KIF4A, PDZD11, LOC105373244, SNX12, FOXO4, ZMYM3, NONO, TAF1, OGT, PIN4, ERCC6L, RPS4X, PHKA1, CHIC1, MAP2K4P1, FTX, ENSG00000277922, PBDC1, MAGEE1, MAGT1, PGK1, SH3BGRL, HMGN5, ZNF711, SATL1,
CSTF2, TRMT2B, CENPI, GLA, HNRNPH2, MORF4L2, ENSG00000231154, RAB9B, ENSG00000288597, RADX, ACSL4, ENSG00000289365, LHFPL1, KLHL13, WDR44, IL13RA1, SLC25A5, SLC25A5-AS1, NKRF, ENSG00000289864, SEPTIN6, C1GALT1C1, XIAP, ZDHHC9, AIFM1,
AL139234.1, RBMX2, PHF6, PABIR3, PABIR2, RTL8C, ZNF449, ZNF75D, ENSG00000291054, FMR1, FMR1-AS1, ENSG00000274086, IDS, EOLA1, ENSG00000241489, EOLA1-DT, TMEM185A, EOLA2, EOLA2-DT, CD99L2, VMA21, AF274853.1, NSDHL, CETN2, ZNF185,
TREX2, HAUS7, BGN, ENSG00000260081, CCNQ, IDH3G, SSR4, NAA10, HCFC1, TMEM187, MECP2, EMD, RPL10, AC245140.2, DNASE1L1, TAFAZZIN, FAM50A, LAGE3, SLC10A3, FAM3A, G6PD, IKBKG, DKC1, FUNDC2, NOC2L,
DVL1, FNDC10, ENSG00000286989, FAAP20, MEGF6, LRRC47, KCNAB2, HES2, ENSG00000237436, SPSB1, PIK3CD, KIF1B, TARDBP, PLOD1, PRDM2, ENSG00000235084, ENSG00000237301, PLEKHM2, ENSG00000186301, CROCCP2, PADI2, FAM43B, ENSG00000261349, MAN1C1, PAQR7,
ZNF593, ARID1A, TENT5B, TMEM222, AL353622.2, GMEB1, TMEM39B, AL445248.1, AL109945.1, NHSL3, ZNF362, PSMB2, C1orf216, CLSPN, MNMIP1, EPHA10, INPP5B, SF3A3, BMP8A, BMP8B, LOC101929536, RLF, SCMH1, SCMH1-DT, AC093151.8,
HIVEP3, MED8, SZT2, PLK3, UROD, HECTD3, LINC01144, PRDX1, ENSG00000291138, TMEM275, SPATA6, EPS15, MRPL37, CYB5R5, LINC02777, JAK1, ENSG00000288804, ACADM, ENSG00000230863, PRKACB, ENSG00000271576, SAMD13, MCOLN3, CCN1, SH3GLB1,
CLCA4-AS1, SELENOF, HS2ST1, LMO4, HFM1, TGFBR3, DNTTIP2, ARHGAP29-AS1, PTBP2, RNPC3, RNPC3-DT, PRMT6, WDR47, ATXN7L2, RBM15, RBM15-AS1, CEPT1, DRAM2, CD58, PTGFRN, AL157904.1, ANKRD35, ENSG00000291242, BCL9, H2AC20,
OTUD7B, ADAMTSL4, RFX5, RFX5-AS1, DENND4B, ENSG00000289935, RPS27, ZBTB7B, MUC1, DAP3, YY1AP1, PMF1, PMF1-BGLAP, KIRREL1, POGK, CD247, CREG1, CCDC181, FIRRM, METTL18, TDRD5, STX6, NPL, SMG7, COLGALT2,
IVNS1ABP, ENSG00000273004, DENND1B, LHX9, CSRP1, CSRP1-AS1, AL592146.2, GOLT1A, PIK3C2B, DSTYK, TMCC2, RASSF5, MIR205HG, LPGAT1, LPGAT1-AS1, TGFB2, ENSG00000232480, TLR5, LOC124904522, SEPTIN7P13, ENSG00000291068, LBR, EPHX1, MIXL1, LIN9,
PARP1, PSEN2, ENSG00000288674, LOC105373289, WNT9A, GUK1, LOC124904535, GALNT2, TSNAX, TSNAX-DT, TSNAX-DISC1, ENSG00000287856, RNU4-77P, OPN3, CHML, AL133390.1, AL390860.1, LOC102724446, ENSG00000226191, ENSG00000289367, IDI1, PFKP, PFKFB3, PRKCQ, PRKCQ-AS1,
PROSER2, COMMD3, COMMD3-BMI1, ARHGAP21, RNU6-1067P, ZEB1-AS1, ENSG00000290535, SEPTIN7P9, ZNF487, ZNF32, ARHGAP22, LOC124902439, DDX21, SGPL1, ENSG00000289738, CAMK2G, ADK, KAT6B, RPS24, OPN4, ENSG00000289258, SHLD2, GLUD1, EXOC6, PLCE1,
HELLS, MARVELD1, SCD, ENSG00000231188, LZTS2, ARMH3, HPS6, NT5C2, STN1, ITPRIP, DUSP5, CCDC186, MIR2110, ENO4, FAM53B, AL731577.2, ENSG00000289280, CTBP2, AL157888.1, CALY, BET1L, MIR6743, PKP3, CD151, AP006621.1,
TNNT3, RHOG, TRIM68, ARFIP2, TIMM10B, ENSG00000283977, TAF10, ZNF215, AC087280.2, IPO7, ZNF143, ZNF143-AS1, BMAL1, ENSG00000290083, FAR1, ENSG00000254791, PSMA1, ENSG00000256206, KCNC1, UEVLD, HTATIP2, PRMT3, EIF3M, DEPDC7, HIPK3,
FJX1, TRIM44, SLC35C1, SSRP1, PRPF19, ENSG00000257052, SAXO4, LRRC10B, MIR4488, SYT7, LOC101927495, INCENP, LBHD1, UQCC3, ATL3, ZFTA, SPINDOC, STIP1, ENSG00000289486, TRPT1, NUDT22, CAPN1, ENSG00000290057, EHBP1L1, ENSG00000289339,
CFL1, BANF1, EIF1AD, ENSG00000289560, SLC29A2, CTSF, PPP1CA, TMEM134, TCIRG1, DHCR7, DHCR7-DT, ALG1L9P, ANAPC15, P4HA3, P4HA3-AS1, INTS4, PCF11, HIKESHI, MED17, MRE11, ANKRD49, FUT4, CEP126, YAP1, YAP1-DT,
BIRC2, ENSG00000288833, TMEM123-DT, LOC100421658, ALKBH8, ACAT1, AP002433.1, BUD13, BUD13-DT, SIDT2, BCL9L, USP2, ARHGEF12, GRAMD1B, RPUSD4, SIRAL1, FOXRED1, SRPRA, SNX19, ERC1, AC004803.1, ENSG00000256030, PARP11, ENSG00000255966, GAPDH,
CHD4, ENSG00000285238, LRRC23, C1RL, C1RL-AS1, PEX5, AC018653.1, FAM66C, M6PR, ENSG00000214826, LOC374443, LOC105369728, ENSG00000291107, ENSG00000255958, GPRC5D-AS1, PLBD1, PLBD1-AS1, CAPRIN2, AC010198.1, DDX11, DDX11-AS1, DENND5B-AS1, AMN1, AMN1-AS1, BICD1,
BICD1-AS1, PKP2, PRICKLE1, SLC38A4, SLC48A1, CCDC184, ZNF641, AC090115.1, ADCY6, ADCY6-DT, ARF3, ENSG00000272822, DDN-AS1, DDN, TUBA1A, TUBA1C, ENSG00000258101, LETMD1, AC068987.3, NR4A1, KRT18, KRT8, HOXC13, HOXC13-AS, PDE1B,
OR10AE3P, IKZF4, AC034102.6, MYL6B, GLS2, ENSG00000285528, CDK4, TSFM, CTDSP2, DPY19L2, RXYLT1, CPSF6, CCT2, MIR3913-1, MIR3913-2, PHLDA1, ENSG00000257839, OSBPL8, ENSG00000257526, RLIG1, ENSG00000139323, GALNT4, ENSG00000270344, BTG1, ENSG00000257512,
SOCS2, SOCS2-AS1, VEZT, FGD6, USP44, ELK3, NEDD1, WASHC4, APPL2, AC078874.1, ENSG00000258072, ALKBH2, FOXN4, MVK, MMAB, FAM222A-AS1, IFT81, PPP1CC, HRK, RFC5, PXN, KDM2B, ENSG00000256742, ORAI1, PSMD9,
ENSG00000256950, AC069503.4, VPS33A, ENSG00000256861, AC079949.1, AC079949.5, ENSG00000279283, PUS1, ENSG00000255992, EP400, PXMP2, POLE, CHFR, ENSG00000236617, CRYL1, PARP4, LSP1P1, ENSG00000276958, USP12, ENSG00000230641, POMP, ENSG00000289569, SLC46A3, BRCA2, ZAR1L,
N4BP2L2, CCDC169, CCDC169-SOHLH2, AKAP11, ERICH6B, EBPL, ALG11, PCDH9, DIS3, PIBF1, KCTD12, POU4F1, ENSG00000289878, GPR180, ABCC4, PCCA, ENSG00000274605, TEX30, IRS2, CARS2, LAMP1, HNRNPC, RBM23, ENSG00000237054, DHRS1,
NOP9, COCH, HEATR5A, HEATR5A-DT, RNU6-8, RTRAF, ERO1A, CDKN3, SAMD4A, KTN1-AS1, KTN1, HIF1A, ENSG00000258777, HIF1A-AS3, WDR89, LOC105370532, VTI1B, SLC39A9, ERH, SUSD6, MED6, MAP3K9, MAP3K9-DT, SIPA1L1, SIPA1L1-AS1,
DCAF4, MIDEAS, COQ6, FAM161B, TMED10, AL691403.2, TGFB3, STON2, GPR68, PPP4R3A, LINC00523, MIR4309, AMN, ENSG00000270705, AL161669.3, ADSS1, LOC124903398, JAG2, MKRN3, GOLGA8A, ENSG00000288808, GPR176, GPR176-DT, RMDN3, OIP5,
NUSAP1, ITPKA, MGA, SHF, GNB5, ENSG00000259577, RFX7, ICE2, RORA-AS1, TLN2, SLC24A1, INTS14, SMAD6, AAGAB, IQCH, MAP2K5, MAP2K5-DT, CLN6, ENSG00000260007, PKM, PARP6, CELF6, ENSG00000273025, ARIH1, ENSG00000261423,
LOXL1-AS1, AC090826.2, ULK3, COX5A, SIN3A, SNUPN, ENSG00000260235, SNX33, SKIC8, AC090607.5, IREB2, ZFAND6, EFL1, SAXO2, WHAMM, SH3GL3, ENSG00000254779, LOC105370947, AKAP13, MIR7706, KIF7, NGRN, ENSG00000275674, BLM, CRTC3-AS1,
RGMA, NR2F2, AC015712.1, GCAWKR, ALDH1A3-AS1, TARS3, HBQ1, METTL26, RPUSD1, CHTF18, JPT2, NHERF2, PKD1, MIR3180-5, AMDHD2, ENSG00000260565, ELOB, AC092117.1, TIGD7, ZNF75A, CREBBP, UBALD1, ROGDI, ENSG00000285952, CARHSP1,
CARHSP1-DT, ARL6IP1, ENSG00000260342, SMG1, ENSG00000260352, SMG1P3, ENSG00000291073, POLR3E, ZKSCAN2, ZKSCAN2-DT, NSMCE1, NSMCE1-DT, NFATC2IP, CDIPT, CDIPTOSP, AC120114.2, LOC112694756, CORO1A, ZNF48, ZNF768, ENSG00000278922, ZNF688, AC002310.2, BCL7C, MIR762,
SETD1A, AC135048.3, STX1B, PYCARD, PYCARD-AS1, COX6A2, AC026471.5, ENSG00000261800, GPT2, DNAJA2, DNAJA2-DT, PHKB, ITFG1, CBLN1, SYNAGE, ZNF423, HEATR3, ENSG00000259843, NOD2, CYLD, CYLD-AS1, MIR3181, ENSG00000245694, MMP2, MT1A,
PLLP, DOK4, KIFC3, LOC388282, CMTM3, DYNC1LI2, DYNC1LI2-DT, B3GNT9, CENPT, DUS2, DDX28, VPS4A, PDXDC2P-NPIPB14P, PDXDC2P, ENSG00000290709, CALB2, ZFHX3, PSMD7, PSMD7-DT, ENSG00000280152, CDYL2, GINS2, ENSG00000260498, CBFA2T3, SLC22A31,
CDK10, LINC02166, SPIRE2, DEF8, PRDM7, TLCD3A, MYO1C, METTL16, ZZEF1, CYB5D2, ENSG00000262678, DERL2, MIS12, PIMREG, MED31, C17orf100, BCL6B, CHD3, ENSG00000279174, RANGRF, SCO1, ADPRM, HS3ST3B1, ZNF286A, ENSG00000255104,
ADORA2B, CENPV, PEMT, AC020558.1, MYO15A, TMEM11, TMEM11-DT, NATD1, MAP2K3, LINC02693, ENSG00000266673, ENSG00000266885, KSR1, RPL23A, SNORD42B, TLCD1, TRAF4, FLOT2, AC024267.6, RHOT1, LNCMB1, C17orf75, PSMD11, RAPGEFL1, P3H4,
NKIRAS2, STAT3, ATP6V0A1, HSD17B1-AS1, ETV4, TMEM101, ATXN7L3, UBTF, ENSG00000267750, FAM171A2, ITGB3, ENSG00000259753, ENSG00000228782, ENSG00000291120, NPEPPS, TBKBP1, NFE2L1-DT, HOXB-AS1, CALCOCO2, IGF2BP1, AC091133.3, PDK2, XYLT2, LUC7L3, COX11,
STXBP4, MMD, PCTP, MSI2, ENSG00000286732, ENSG00000289147, YPEL2, CLTC, AC091271.1, KCNH6, LIMD2, SMARCD2, SNORD104, SNHG25, SNORA50C, ENSG00000281311, GNA13, NOL11, LINC01482, RAB37, MRPL58, SLC16A5, RECQL5, SAP30BP, GALK1,
TRIM65, AC087289.2, SLC38A10, RENO1, AC139149.1, PCYT2, RAC3, HEXD, OGFOD3, FOXK2, MIR8078, ROCK1P1, ENOSF1, LPIN2, AP002478.2, ARHGAP28, ENSG00000266441, NDUFV2, ENSG00000265257, ENSG00000288939, VAPA, SNRPD1, ABHD3, GATA6-AS1, GATA6,
OSBPL1A, AC021549.1, TRAPPC8, AC009831.1, RNF138, ENSG00000265008, ZNF24, SETBP1-DT, ATP5F1A, BCL2, KDSR, KDSR-DT, SOCS6, FGF22, MED16, RNU6-9, STK11, MIDN, ENSG00000288704, PWWP3A, GAMT, AC027307.3, ADAMTSL5, MEX3D, DAPK3,
ZBTB7A, FSD1, PLIN5, MLLT1, MIR6790, TNFSF9, SH2D3A, SNAPC2, CD320, ANGPTL6, EIF3G, MIR4322, S1PR2, ICAM4-AS1, CARM1, ZNF823, HOOK2, RTBDN, SYCE2, ENSG00000267598, AC011446.3, C19orf53, AC008686.1, PRKACA, LOC124904642,
PTGER1, GIPC1, WIZ, RAB3A, PDE4C, GDF1, CERS1, NCAN, SUGP1, MAU2, ENSG00000269107, ENSG00000283201, AC092329.4, CCNE1, DPY19L3, DPY19L3-DT, KCTD15, ZNF302, SCGB2B2, ENSG00000279329, ZNF792, SCN1B, USF2, GAPDHS, TMEM147,
TMEM147-AS1, HAUS5, HAUS5-DT, PROSER3, ARHGAP33, TEX14BP, LRFN3, AC016590.1, AC016590.4, ZNF570, ZNF569, ZNF793, ZNF793-AS1, FBXO27, ZFP36, DYRK1B, ZNF780A, AC005614.1, ENSG00000269749, LTBP4, TMEM145, CADM4, LYPD5, ZNF296, PPM1N,
VASP, EML2-AS1, IGFL4, ZNF541, BCAT2, DHDH, LIN7B, ENSG00000287001, ENSG00000142539, ZNF480, AC010320.3, ZNF665, ZNF845, ZNF813, MYADM, SYT5, ZNF580, ZNF667-AS1, ZNF667, ZNF835, ZNF460, ZNF460-AS1, ZNF549, ZNF530, ZNF256,
ZNF135, ZSCAN18, ZNF544, ENSG00000283515, A1BG-AS1, ENSG00000290112, COLEC11, RSAD2, CMPK2, MBOAT2, ENSG00000290023, ASAP2, ENSG00000243491, HPCAL1, LOC101929691, SLC66A3, RHOB, ENSG00000290108, FKBP1B, DNAJC27, DNAJC27-AS1, MRPL33, FOSL2, ALK, MEMO1,
ENSG00000271443, DHX57, MORN2, THUMPD2, PRORSD1P, TMEM17, EHBP1, UGP2, ENSG00000289943, VPS54, LINC02579, ENSG00000226756, SERTAD2, CEP68, LINC02245, SPRED2, PPP3R1-AS1, LINC01816, RN7SL160P, NAGK, AC007881.3, SPR, FBXO41, ENSG00000287250, WDR54,
ENSG00000159239, C2orf81, SEMA4F, EIF2AK3-DT, KCNIP3, ARID5A, UNC50, COA5, EIF5B, LONRF2, CHST10, MAP4K4, IL1R1, NCK2, CCDC138, ENSG00000236555, CHCHD5, TMEM177, NIFK, ERCC3, AC068282.1, SFT2D3, POLR2D, SAP130, SPOPL,
ENSG00000228043, CD302, AC009961.4, TANK, ENSG00000224467, GCA, BBS5, ENSG00000251569, FASTKD1, PPIG, UBR3, GAD1, AC007405.2, TLK1, CYBRD1, DLX1, PDK1, ENSG00000225205, CDCA7, LOC100289479, SP3, CHN1, IFT70B, RBM45, UBE2E3,
ENSG00000236153, SLC40A1, CAVIN2, ENSG00000233766, STK17B, SPATS2L, ORC2, ENSG00000183308, STRADB, TRAK2, FZD7, ICA1L, PARD3B, KLF7, MIR7845, ATIC, FN1, ENSG00000230695, GMPPA, AC053503.5, CT75, AP1S3, WDFY1, ENSG00000286239, DAW1,
ENSG00000183514, ENSG00000279964, ENSG00000289018, ARL4C, COPS8, COPS8-DT, SCLY, HES6, ASB1, AC016999.1, GPC1, ANKMY1, DUSP28, BOK, LOC105373974, RBCK1, PSMF1, AL110114.1, LZTS3, ENSG00000289183, PRNP, PLCB4, SNAP25, SNAP25-AS1, KIZ,
ENSG00000230400, LOC124904963, NXT1, ZNF337, ENSG00000175170, HM13-AS1, ID1, ENSG00000289875, BCL2L1, ENSG00000286311, COMMD7, ENSG00000285382, NECAB3, AL121906.1, PXMP4, RALY, RALY-AS1, RBM39, ENSG00000289872, MYL9, IFT52, Z98752.4, MYBL2, RBPJL, RNU6ATAC38P,
CD40, ENSG00000215452, SLC13A3, NCOA3, STAU1, RNF114, SNAI1, AL161937.1, LINC01275, LINC01271, BCAS4, ZNF217, OGFR, OGFR-AS1, COL9A3, ZNF512B, SOX18, TCEA2, LOC102724023, RBM11, USP25, CXADR, IFNAR2, IFNAR2-IL10RB, CBR3-AS1,
HLCS-AS1, AP001432.1, BRWD1, ENSG00000255568, PRDM15, HSF2BP, RRP1B, TRAPPC10, SLX9, LINC01547, IL17RA, HDHD5, HDHD5-AS1, BID, USP18, SEPTIN5, RTN4R, DGCR6L, AC007663.3, AC007663.4, TMEM191A, LRRC74B, ENSG00000206145, ENSG00000290799, PPIL2,
CABIN1, GRK3, GRK3-AS1, NF2, MORC2, TUG1, SELENOM, RFPL2, SLC5A4-AS1, HMGXB4, RBFOX2, AL022313.2, FOXRED2, TPTEP2-CSNK1E, ENSG00000291015, SUN2, PDGFB, RPS19BP1, ST13, XPNPEP3, MIR1281, EP300, PHF5A, RRP7A, RRP7BP,
PACSIN2, PARVB, PRR5, PHF21B, KIAA0930, ATXN10, PPARA, CR559946.1, RABL2B, RPL23AP82, TRNT1, LOC124906209, BHLHE40, CAND2, RPL32, ENSG00000265028, UBP1, LRRFIP2, ENSG00000290046, ITGA9, ACVR2B, SLC25A38, AC104850.2, RPSA, EIF1B,
ENTPD3-AS1, VIPR1, ZNF502, EXOSC7, ZDHHC3, LIMD1, FYCO1, ENSG00000288717, ENSG00000288718, PTH1R, MYL3, MAP4, LAMB2, RNF123, MST1, MON1A, SLC38A3, MIR5787, HYAL2, C3orf18, ENSG00000272762, DUSP7, WDR82, PRKCD, FLNB,
THOC7, ATXN7, LRIG1, EIF4E3, ENSG00000163602, ZNF654, NECTIN3, ENSG00000242242, CHST13, SLC35G2, PIK3CB, MECOM, RPL22L1, FXR1, LAMP3, PARL, RPSAP31, ENSG00000283765, FAM131A, CLCN2, IGF2BP2, FGF12, PLAAT1, ENSG00000289747, SDHAP1,
RNF168, NRROS, ENSG00000288990, PIGZ, SDHAP4, ZNF721, ABCA11P, SLC75A1, ENSG00000249673, FAM86EP, ENSG00000253917, MSX1, JAKMIP1, C4orf50, JAKMIP1-DT, AC097382.3, WDR1, ENSG00000289865, ZNF518B, ENSG00000287154, FBXL5, LCORL, PACRGL, PGM2, KLF3,
ENSG00000231160, RBM47, CORIN, RASL11B, NMU, CENPC, AC009570.1, ENOPH1, TSPAN5, ENSG00000260641, PPP3CA, PPP3CA-DT, TET2, RPL34, RPL34-DT, ENSG00000288913, NEUROG2, NEUROG2-AS1, FGF2, AFG2A, NUDT6, SLC10A7, ENSG00000288998, RPS3A, TMEM154,
MND1, TMEM131L, HPF1, ENSG00000286256, SNX25, CFAP97, UFSP2, CFAP96, FAT1, TPPP, ENSG00000289088, ZDHHC11B, LOC124906471, BRD9, LPCAT1, MED10, ENSG00000287031, FBXL7, PTGER4, ENSG00000289540, PRKAA1, ENSG00000288911, AC008875.1, ENSG00000177738, ZBTB35,
FST, DEPDC1B, ENSG00000287434, ENSG00000288936, MAST4, ENSG00000248884, MAP1B, ENSG00000285804, TNPO1, HMGCR, AC008897.2, F2R, ENSG00000225407, TENT2, MEF2C, MEF2C-AS1, ADGRV1, SLF1, KIAA0825, AC025766.1, ERAP1, FER, PJA2, PGGT1B, AC008494.3,
DMXL1, ENSG00000249494, SNX2, SNX24, GRAMD2B, SLC12A2, SLC12A2-DT, SHROOM1, CAMLG, SLC25A48, ENSG00000274934, ENSG00000277524, CDC25C, ENSG00000120709, REEP2, ARAP3, ENSG00000289478, NDFIP1, LARS1, GM2A, ENSG00000249738, CCNG1, ENSG00000254186, MAT2B, THOC3,
PRR7, ENSG00000290043, TBC1D9B, LINC00847, HEIH, TRIM7, AC008443.3, ENSG00000272277, CDYL-AS1, CDYL, RREB1, RIOK1, CAGE1, EEF1E1, LOC105374910, ENSG00000265818, TFAP2A-AS2, ENSG00000237786, ENSG00000285639, KIF13A, NRSN1, H2BC5, ENSG00000289117, H2BC6, ENSG00000283064,
H3C9P, LINC00240, ENSG00000287966, H2BC11, H2AC11, H3C10, H4C12, ZKSCAN8, ITPR3, LEMD2, SMIM29, SMIM29-AS1, ZNF76, CLPS, LHFPL5, MAPK14, CPNE5, USP49, TRERF1, CRIP3, VEGFA, GSTA4, RN7SK, LRRC1, ZNF451,
AL606923.2, DOP1A, ZNF292, LOC124901355, ORC3, RARS2, PM20D2, PM20D2-AS1, USP45, SEC63, FOXO3, CD164, AL359711.2, MICAL1, WASF1, ENSG00000289198, MARCKS, DCBLD1, NUS1, ENSG00000289372, HEY2, HEY2-AS1, SAMD3, TMEM200A, AKAP7,
TBPL1, LOC128092253, SLC2A12, HEBP2, ENSG00000215878, HYMAI, SAMD5, ULBP3, MTHFD1L, CNKSR3, LOC101928868, ENSG00000288520, TMEM181, EZR, LINC02901, IGF2R, WDR27, C6orf120, ENSG00000285733, LOC105375118, COX19, GPR146, FOXK1, ETV1, SP8,
IL6, IL6-AS1, LINC02981, ENSG00000225264, DPY19L2P3, LOC105375216, NOD1, ENSG00000237004, NT5C3A, RALA, AC004837.4, MPLKIP, SUGCT, POLR2J4, ENSG00000273432, ENSG00000290872, POLD2, ZMIZ2, PURB, AC004854.2, ADCY1, HUS1, LANCL2, CCT6A, PSPH,
ZNF736, ENSG00000239985, CCT6A3P, ENSG00000272693, VKORC1L1, CRCP, ENSG00000290090, SBDS, AUTS2, CT66, SBDSP1, RFC2, CASTOR2, ZP3, CCDC146, ENSG00000214439, ENSG00000291121, PTPN12, ELAPOR2, TMEM243, DPY19L2P4, CDK14, AC002456.1, CASD1, PTCD1,
CPSF4, ZNF394, ZKSCAN5, ZSCAN21, ACHE, ENSG00000290830, POLR2J, POLR2J3-UPK3BL2, POLR2J3, FAM185A, AC105052.5, FBXL13, ARMC10, DPY19L2P2, ATXN7L1, TMEM168, GPR85, SMIM30, ENSG00000289630, CAV1, ENSG00000004866, GPR37, GARIN1A, CALU, KLHDC10,
COPG2, AC234644.2, CHCHD3, RNU6-92P, ZYX, FAM131B-AS2, TCAF1, ZNF398, KRABD3, ZNF862, AGAP3, CHPF2, PRKAG2, KMT2C, FABP5P3, LINC01003, INSIG1, INSIG1-DT, RNF32, RNF32-DT, MNX1, FBXO25, FAM66B, ENSG00000253695, PINX1,
TDH-AS1, ENSG00000269954, FDFT1, AC069185.1, DLC1, MICU3, ENSG00000289225, VPS37A, CNOT7, ASAH1, SLC25A37, ADRA1A, EPHX2, ZNF395, KIF13B, BRF2, NSD3, AC087623.2, TACC1, ADAM9, TM2D2, GINS4, AP3M2, AC103724.3, ENSG00000253606
